ZNF439 (zinc finger protein 439)
Homo sapiens, ChEA3 tissue library, fibroblast

Content: genes co-expressed with the factor in samples of this tissue

Co-expressed genes (300):
P2RX7, RP11-548K12.9, RP11-307A17.2, RP13-565O16.2, ZKSCAN3, APOOP1, C2orf81, DNAAF1, GYG2P1, ZNF674, AMY2A, MCF2L2, MTND5P14, TCF23, SCIMP, CFAP107, TMEM105, PLEKHD1, SLFN12L, DGKB, FCAR, RP11-153M7.3, IKZF3, IGSF6, NLRP12,
EYS, SPN, TRIM58, PRAC1, MYLK3, PDE6A, NIBAN3, PRR19, AGO3, NCMAP, CTC-281F24.3, TERB1, LYL1, PRRG4, TRIM73, MRPS17P1, FRRS1L, RP11-257I8.1, MEFV, TSLIG3C, TMEM67, FAM221A, CFAP97D1, RSPH10B, CEACAM22P,
CEACAM1, CA6, PHC3, COL28A1, C5AR2, NIM1K, ABHD1, CCDC142, CFAP69, ST18, C4BPB, CYP2B7P, ARL11, GPR82, RASSF6, KCNE3, AC003045.1, ZNF620, HAMP, AC004813.1, TASL, PCDHGA8, TIAM2, ZNF383, RSPH10B2,
PPP5D1P, TRPM6, IYD, ZNF556, ZC3H12D, RPS6KA5, CTB-134H23.3, CCDC200, TTC16, GTF2IP7, GGT6, CFAP221, TAF1L, HERC2P5, ATP6V0D2, PMCHL1, AL354828.1, ZIM3, AC156455.2, HTN1, REXO1L1P, PCDHA9, PTCHD1, AC110926.4, HERC2P8,
GFI1B, CD300LG, RP1L1, ARHGAP15, SIDT1, ZNF169, ELMOD3, TCAM1P, LY9, RP11-124D2.7, LILRB5, RP11-548K12.4, ACOT11, PCDHA4, CD84, ALDH1L1, MDS2, CCL22, CSTL1, HERC4, RGPD5, RASGRP3, RP11-536C10.3, FAM227A, SPATA6L,
RP11-231P20.2, VAV1, EEF1A1P3, GPATCH2L, ZNF506, SLC51A, LDHAL6CP, CTD-2521M24.4, KIR3DX1, IGHVII-30-43, HTR3B, SIGLEC11, MPV17L, PGM5P2, ZNF587, ATP10B, DIRAS2, LILRB1, SRGAP3, RP11-339B9.1, STMND1, KCNB1, NOS2P3, SEC14L4, CLEC7A,
SFXN2, SLC4A8, TCAF2, TNFRSF9, WHAMMP2, NR1I3, DFFB, CCDC30, ACSM2A, UNC80, GALR1, PSPN, WNT9B, MAPT, ZNF793, KLHL6, GNRHR2, EIF3EP2, SFTPB, RCSD1, CYP27C1, ZNF8, SLC26A8, RP11-509P12.1, BNIP3P28,
TTYH1, RP11-74M13.4, KIF6, PRSS40A, RASGRP4, CDH17, CCDC158, SCML4, NYAP2, ACBD7, CCL28, MYCBPAP, BEAN1, SEC14L6, ABCA13, NOS1, FAM47E, LRMDA, STK33, AL365202.1, TRPV1, SMPD3, CCDC125, ZNF665, SLC13A5,
MYO1F, ZNF785, TBC1D32, TMEM266, HERC2P9, LAIR1, POLN, SCAI, HELB, INO80C, PTPN7, MYL10, CA5A, WBP2NL, ZNF471, LRRD1, MDM4, CR1, ASB18, PLA2G2D, SRD5A1P1, CCDC198, IARS2P1, AC008565.1, PLIN5,
RP11-169L17.3, ANKRD45, RERG, GUSBP2, OTUD6A, MCOLN2, MTCO2P16, AP002962.1, CASP10, ZDHHC8BP, ATP1A4, CNBD2, SGSM1, MAST1, FER1L5, LRRC74B, IL23R, TRPM8, ALG10B, CTCFL, FCRL2, AGBL1, KLRD1, TMEM145, FAM153B,
CACNB4, NTRK3, STARD8, SLC19A3, SACK1F, TSPYL1, DUOX1, C5AR1, KCNC2, PDXDC2P, RENBP, CLEC3A, RP5-1000K24.2, HRH4, TNFSF14, ZNF157, FBXO39, WDR93, CATSPERG, SERPINA10, GRM7, CYP1A2, RP11-551L14.4, RP1-76C18.1, NANOS1,
SLC14A2, ZNF713, CSNK1A1, ADGRD2, RP11-226E21.4, CIROZ, TRPV3, ADGRG2, HSCB, AC004953.1, TRAPPC2, POTEC, XXBAC-BCX105G6.12, NEIL1, YWHAQP5, RP11-809N15.3, EIF3KP2, MANSC1, GADL1, RP11-44F14.1, UNC13C, ESR2, ZNF844, KCNJ14, QTMAN
